Organism: Candida albicans SC5314
Source: Gene Ontology annotations
Aspect: cellular component
Evidence codes: IEA electronic annotation

Genes annotated directly (1):
- CAALFM_C701960WA (uncharacterized protein): located in, IEA

GO term: extrinsic component of intraperoxisomal membrane
The component of the intraperoxisomal membrane consisting of gene products and protein complexes that are loosely bound to one of its surfaces, but not integrated into the hydrophobic region.
Identifier: GO:0005780
Synonyms: extrinsic to intraperoxisomal membrane
Parent terms: is a extrinsic component of organelle membrane; part of peroxisomal membrane
